Organism: Homo sapiens
Source: Enrichr library PFOCR Pathways 2023
Set type: genes read from a pathway figure of a published paper
Resource: https://pfocr.wikipathways.org/

Genes (13):
CREB1 EGR1 GLI1 GLI2 IHH MMP13 PRKAR1A PTCH1 PTH1R RUNX2 SHH TNFSF11 VDR

Set: PMC4876997 F6
Study: PMC4876997
